Gene set: FGFR3
Organism: Homo sapiens
Source: Harmonizome dataset PhosphoSitePlus Substrates of Kinases
Set type: kinase
Association: substrate-kinase associations from low-throughput or high-throughput phosphoproteomics data
Measurement: association by data aggregation
fibroblast growth factor receptor 3. This gene encodes a member of the fibroblast growth factor receptor (FGFR) family, with its amino acid sequence being highly conserved between members and among divergent species. FGFR family members differ from one another in their ligand affinities and tissue distribution. A full-length representative protein would consist of an extracellular region, composed of three immunoglobulin-like domains, a single hydrophobic membrane-spanning segment and a cytoplasmic tyrosine kinase domain. The extracellular portion of the protein interacts with fibroblast growth factors, setting in motion a cascade of downstream signals, ultimately influencing mitogenesis and differentiation. This particular family member binds acidic and basic fibroblast growth hormone and plays a role in bone development and maintenance. Mutations in this gene lead to craniosynostosis and multiple types of skeletal dysplasia. Three alternatively spliced transcript variants that encode different protein isoforms have been described. [provided by RefSeq, Jul 2009] (NCBI Entrez Gene Database, 2261)
Link: http://www.ncbi.nlm.nih.gov/gene/2261

Genes (5):
- CTNNB1 (catenin beta 1)
- FGFR3 (fibroblast growth factor receptor 3)
- PTEN (phosphatase and tensin homolog)
- RPS6KA3 (ribosomal protein S6 kinase A3)
- STAT1 (signal transducer and activator of transcription 1)
